# Orphenadrine

Organism: Homo sapiens
Source: Harmonizome dataset DrugBank Drug Targets
Set type: drug
Association: protein-drug associations by manual literature curation
Measurement: association by literature curation

A tertiary amino compound which is the phenyl-o-tolylmethyl ether of 2-(dimethylamino)ethanol. (Chemical Entities of Biological Interest Ontology, CHEBI_7789)

Genes (9):
HRH1, SLC6A2, GRIN2D, GRIN3B, CYP2B6, CYP2E1, GRIN3A, SCN10A, GRIN1

Link: http://www.drugbank.ca/drugs/DB01173
